Disease: autosomal recessive limb-girdle muscular dystrophy type 2B
Species: Homo sapiens
Database: Alliance of Genome Resources disease annotations
Description: An autosomal recessive limb-girdle muscular dystrophy that has material basis in homozygous or compound heterozygous mutation in the gene encoding the skeletal muscle protein dysferlin (DYSF) on chromosome 2p13.
Identifier: DOID:0110276
Synonyms: LGMD2B; LGMD3; limb-girdle muscular dystrophy due to dysferlin deficiency; LIMB-GIRDLE MUSCULAR DYSTROPHY, TYPE 2B; Muscular dystrophy, limb-girdle, type 3
Parent terms: is a autosomal recessive limb-girdle muscular dystrophy
Evidence codes: IAGP association of genotype and phenotype; IEA electronic annotation; IEP expression pattern

Associated genes (2):
- VDR (vitamin D receptor): marker, IEP PMID:27558075
- DYSF (dysferlin): implicated via orthology, IEA based on Dysf (Mmu) | implicated, IAGP
